Disease: low molecular weight proteinuria with hypercalciuric nephrocalcinosis
Species: Homo sapiens
Database: Rat Genome Database disease ontology annotations
Description: A Dent disease characterized by elevated levels of low molecular weight proteins in the urine, hypercalciuria, and nephrocalcinosis that has material basis in hemizygous or homozygous mutation in the CLCN5 gene on chromosome Xp11.22.
Identifier: DOID:0111815
Synonyms: low molecular weight proteinuria with hypercalciuria and nephrocalcinosis
Parent terms: is a Dent disease; is a nephrocalcinosis; is a Hypercalciuria
Evidence codes: EXP inferred from experiment; IAGP association of genotype and phenotype

Genes annotated directly (1):
- CLCN5 (Cl-/H+ antiporter 5): EXP from CTD; IAGP from ClinVar; IAGP from OMIM; 10 more
